Organism: Homo sapiens
Source: Harmonizome dataset HMDB Metabolites of Enzymes
Set type: metabolite
Association: protein-metabolite associations by manual literature curation
Measurement: association by literature curation

Genes (26):
LIPF, LPL, PNPLA2, MTTP, DGAT2, PLIN4, DGAT1, PNPLA4, MGLL, LIPE, PNLIPRP2, LIPG, PNLIPRP1, GPAT3, APOC2, CEL, MOGAT1, PNLIP, MOGAT3, CES1, LIPC, PNPLA3, PNLIPRP3, PLB1, MOGAT2,
P4HB

Gene list: TG(18:1(9Z)/16:0/20:5(5Z,8Z,11Z,14Z,17Z))[iso6]
Link: http://www.hmdb.ca/metabolites/HMDB10453
